Phenotype: abnormal mast cell physiology
Species: Mus musculus
Database: Mouse Genome Informatics, Mammalian Phenotype annotations of single-gene genotypes
Description: any functional anomaly of the granulated cells found in most tissues and which contain large amounts of histamine and heparin in granules
Identifier: MP:0002423
Synonyms: abnormal mast cell function; mast cell abnormalities
Parent terms: is a abnormal granulocyte physiology
Child terms with annotated genes: abnormal mast cell degranulation (32)

Genes whose perturbation gives this phenotype (48):
- Fcer1g (Fc receptor, IgE, high affinity I, gamma polypeptide): Fcer1g<tm1Rav>/Fcer1g<tm1Rav> PMID:8313472
- Ccr3 (C-C motif chemokine receptor 3): Ccr3<tm1Cge>/Ccr3<tm1Cge> PMID:11830666
- Il5 (interleukin 5): Il5<tm1Anjm>/Il5<tm1Anjm> PMID:12150887
- Fcer1a (Fc receptor, IgE, high affinity I, alpha polypeptide): Fcer1a<tm1Knt>/Fcer1a<tm1Knt> PMID:8252632; Fcer1a<tm1Knt>/Fcer1a<tm1Knt> PMID:9062348; Fcer1a<tm1Ftl>/Fcer1a<tm1Ftl> PMID:12165533
- Ltb4r1 (leukotriene B4 receptor 1): Ltb4r1<tm1Tksh>/Ltb4r1<tm1Tksh> PMID:18378794
- Dusp2 (dual specificity phosphatase 2): Dusp2<tm1Cmac>/Dusp2<tm1Cmac> PMID:16474395
- Hrh4 (histamine receptor H4): Hrh4<tm1Lex>/Hrh4<tm1Lex> PMID:16709868; Hrh4<tm1Lex>/Hrh4<+> PMID:12626656
- Orai2 (ORAI calcium release-activated calcium modulator 2): Orai2<tm1.2Itl>/Orai2<tm1.2Itl> PMID:29604961
- C3 (complement component 3): C3<tm1Crr>/C3<tm1Crr> PMID:9367154
- Ms4a2 (membrane-spanning 4-domains, subfamily A, member 2): Ms4a2<tm1Chr>/Ms4a2<tm1Chr> PMID:10069418; Ms4a2<tm1Knt>/Ms4a2<tm1Knt> PMID:9586641
- Padi2 (peptidyl arginine deiminase, type II): Padi2<tm1Lex>/Padi2<tm1Lex> PMID:22984079
- Ptgdr (prostaglandin D receptor): Ptgdr<tm1Sna>/Ptgdr<tm1Sna> PMID:23624557
- Lat2 (linker for activation of T cells family, member 2): Lat2<tm1Wz>/Lat2<tm1Wz> PMID:15477350; Lat2<tm1Mal>/Lat2<tm1Mal> PMID:15477348
- Adora3 (adenosine A3 receptor): Adora3<tm1Jbsn>/Adora3<tm1Jbsn> PMID:10660615; Adora3<tm1(ADORA3)Msth>/Adora3<tm1(ADORA3)Msth> PMID:16157310
- Ltb4r2 (leukotriene B4 receptor 2): Ltb4r2<tm1Tksh>/Ltb4r2<tm1Tksh> PMID:18378794
- Il2rg (interleukin 2 receptor, gamma chain): Il2rg<tm1Wjl>/Y PMID:7697543
- Rgs13 (regulator of G-protein signaling 13): Rgs13<tm1Drue>/Rgs13<tm1Drue> PMID:18026105
- Cma1 (chymase 1, mast cell): Cma1<tm1Mfg>/Cma1<tm1Mfg> PMID:15905575
- Enpp3 (ectonucleotide pyrophosphatase/phosphodiesterase 3): Enpp3<tm1Ktak>/Enpp3<tm1Ktak> PMID:25692702
- P2rx7 (purinergic receptor P2X, ligand-gated ion channel, 7): P2rx7<tm1Gab>/P2rx7<tm1Gab> PMID:22984079
- Vamp8 (vesicle-associated membrane protein 8): Vamp8<Gt(OST20346)Lex>/Vamp8<Gt(OST20346)Lex> PMID:18250339
- Tacr1 (tachykinin receptor 1): Tacr1<tm1Nge>/Tacr1<tm1Nge> PMID:12867261
- Abcc1 (ATP-binding cassette, sub-family C member 1): Abcc1<tm1Bor>/Abcc1<tm1Bor> PMID:9359705
- Cd300lf (CD300 molecule like family member F): Cd300lf<tm1Toki>/Cd300lf<tm1Toki> PMID:23123064
- Pip5k1b (phosphatidylinositol-4-phosphate 5-kinase, type 1 beta): Pip5k1b<tm1Tssk>/Pip5k1b<tm1Tssk> PMID:15767368
- Lilrb4a (leukocyte immunoglobulin-like receptor, subfamily B, member 4A): Lilrb4a<tm1Hrk>/Lilrb4a<tm1Hrk> PMID:11457897
- Kit (Kit proto-oncogene receptor tyrosine kinase): Kit<tm1.1Bsm>/Kit<tm1.1Bsm> PMID:10716931; Kit<W-Jic>/Kit<W> PMID:7683920; Kit<W-42J>/Kit<W> PMID:7683920; 3 more
- Prss57 (serine protease 57): Prss57<tm1.1Gne>/Prss57<tm1.1Gne> PMID:33214666; Prss57<tm1Lex>/Prss57<tm1Lex> PMID:33214666
- Nfatc2 (nuclear factor of activated T cells, cytoplasmic, calcineurin dependent 2): Nfatc2<tm1Rao>/Nfatc2<tm1Rao> PMID:12150890
- Fcgr2b (Fc receptor, IgG, low affinity IIb): Fcgr2b<tm1Ttk>/Fcgr2b<tm1Ttk> PMID:8552190
- Orai1 (ORAI calcium release-activated calcium modulator 1): Orai1<Gt(XL922)Byg>/Orai1<Gt(XL922)Byg> PMID:18059270; Orai1<Gt(XL922)Byg>/Orai1<+> PMID:18059270; Orai1<tm1Rao>/Orai1<tm1Rao> PMID:18591248
- Lcn2 (lipocalin 2): Lcn2<tm1Mrgr>/Lcn2<tm1Mrgr> PMID:21507940
- Was (Wiskott-Aldrich syndrome): Was<tm1Sbs>/Was<tm1Sbs> PMID:14645152
- Clnk (cytokine-dependent hematopoietic cell linker): Clnk<tm1Vei>/Clnk<tm1Vei> PMID:15199160
- Mitf (melanogenesis associated transcription factor): Mitf<Mi>/Mitf<Mi> PMID:9949161; Mitf<mi-tg>/Mitf<mi-tg> PMID:9949161
- Ormdl3 (ORM1-like 3 (S. cerevisiae)): Ormdl3<em1Pdra>/Ormdl3<em1Pdra> PMID:33643282
- Sac3d1 (SAC3 domain containing 1): Sac3d1<tm1Hnaka>/Sac3d1<tm1Hnaka> PMID:18838617; Sac3d1<tm1Hnaka>/Sac3d1<+> PMID:18838617
- Cblb (Cbl proto-oncogene b): Cblb<tm1Wlan>/Cblb<tm1Wlan> PMID:17868870; Cblb<tm1Pngr>/Cblb<tm1Pngr> PMID:17868870
- Gab2 (growth factor receptor bound protein 2-associated protein 2): Gab2<tm1Thir>/Gab2<tm1Thir> PMID:11861309
- Pim1 (Pim1, proto-oncogene, serine/threonine kinase): Pim1<tm1Pwl>/Pim1<tm1Pwl> PMID:7689870
- Il4 (interleukin 4): Il4<tm1Rao>/Il4<tm1Rao> PMID:12150890
- Trib3 (tribbles pseudokinase 3): Trib3<tm1Tord>/Trib3<tm1Tord> PMID:23261831
- Pak1 (p21 (RAC1) activated kinase 1): Pak1<tm1Cher>/Pak1<tm1Cher> PMID:18768391
- Nf1 (neurofibromin 1): Nf1<tm1Tyj>/Nf1<+> PMID:18768391
- Mcpt4 (mast cell protease 4): Mcpt4<tm1Mabr>/Mcpt4<tm1Mabr> PMID:12900518
- Cd300a (CD300A molecule): Cd300a<tm1Shib>/Cd300a<tm1Shib> PMID:22826299
- Rhoh (ras homolog family member H): Rhoh<tm1Hasu>/Rhoh<tm1Hasu> PMID:19124738
- Rab44 (RAB44, member RAS oncogene family): Rab44<em1Rbrc>/Rab44<em1Rbrc> PMID:32238914

Further genes annotated to more specific terms (18):
- Col17a1 (collagen, type XVII, alpha 1)
- Coro1a (coronin, actin binding protein 1A)
- Dusp1 (dual specificity phosphatase 1)
- Fcgr3 (Fc receptor, IgG, low affinity III)
- Inpp5d (inositol polyphosphate-5-phosphatase D)
- Milr1 (mast cell immunoglobulin like receptor 1)
- Mir142 (microRNA 142)
- Mmp24 (matrix metallopeptidase 24)
- Mrgprb2 (MAS-related GPR, member B2)
- Ndst2 (N-deacetylase/N-sulfotransferase (heparan glucosaminyl) 2)
- Pla2g3 (phospholipase A2, group III)
- Pla2g4a (phospholipase A2, group IVA (cytosolic, calcium-dependent))
- Ptgds (prostaglandin D2 synthase (brain))
- Ptprc (protein tyrosine phosphatase receptor type C)
- Spred1 (sprouty protein with EVH-1 domain 1, related sequence)
- Stim1 (stromal interaction molecule 1)
- Stx3 (syntaxin 3)
- Stxbp2 (syntaxin binding protein 2)
